Disease: ophthalmoplegia
Species: Mus musculus
Database: Alliance of Genome Resources disease annotations
Description: Paralysis of one or more of the ocular muscles due to disorders of the eye muscles, neuromuscular junction, supporting soft tissue, tendons, or innervation to the muscles.
Identifier: DOID:539
Synonyms: External Ophthalmoplegia; external ophthalmoplegias; extraocular muscle paralysis; eye movement paralysis; Internal Ophthalmoplegia; Internal Ophthalmoplegias
Parent terms: is a ocular motility disease; is a Paralysis
Child terms with annotated genes: Wieacker-Wolff syndrome (1); mitochondrial DNA depletion syndrome 11 (1); congenital fibrosis of the extraocular muscles (12); congenital myopathy 6 (10); congenital myopathy 1B (1); sensory ataxic neuropathy, dysarthria, and ophthalmoparesis (1); IVIC syndrome (1); distal arthrogryposis type 5 (2); chronic progressive external ophthalmoplegia (14); progressive supranuclear palsy (8)
Evidence codes: IEA electronic annotation

Associated genes (2):
- Kars1 (lysyl-tRNA synthetase 1): implicated via orthology, IEA based on KRS1 (Sce)
- Myf5 (myogenic factor 5): implicated via orthology, IEA based on MYF5 (Hsa)

Further genes annotated to more specific terms (50):
Ackr3, Col25a1, Dguok, Dna2, Kif21a, Map2k6, Mapt, Mgme1, Myh1, Myh13, Myh15, Myh2, Myh3, Myh4, Myh6, Myh7, Myh7b, Myh8, Nat1, Nat2, Nat3, Ogg1, Phox2a, Piezo1, Piezo2,
Polg, Polg2, Rnaseh1, Rrm1, Rrm2b, Ryr1, Sall4, Slc25a31, Slc25a4, Slc25a5, Sod1, Tardbp, Tfam, Tk2, Top3a, Tubb1, Tubb2a, Tubb2b, Tubb3, Tubb4a, Tubb4b, Tubb5, Tubb6, Twnk, Zc4h2
